Gene list: CNP
Species: Homo sapiens
Database: Harmonizome dataset Pathway Commons Protein-Protein Interactions
Description: 2',3'-cyclic nucleotide 3' phosphodiesterase.  (NCBI Entrez Gene Database, 1267)
Link: http://www.ncbi.nlm.nih.gov/gene/1267
Set type: interacting protein
Association: protein-protein associations from low-throughput or high-throughput protein-protein interaction data
Measurement: association by data aggregation

Genes (774):
BMS1, RBM12, HNRNPK, CANX, ANXA2, RPS8, FUBP1, MRPS7, UFL1, EIF2S2, COX6A1, DHRS2, HDLBP, TIAL1, ASF1A, PSPC1, SLC27A2, PNPLA6, NELFCD, CD59, PUS1, CAVIN3, NUDT21, CPSF7, SLIRP,
RPS20, YBX3, DKC1, KPNB1, MRPS17, MRPL12, RPL26, HS2ST1, ADD3, HADHB, SNRPC, TMEM33, MAP2K2, PDIA6, TRIM28, MAGED2, SOX2, ATP5F1D, ELAVL1, AIMP1, ESYT1, SREK1, LUC7L2, FEN1, ZC3H15,
CIRBP, MRPS18B, TRAF6, NSUN2, FAM120A, FARSA, RPL27A, MYL1, PCBP2, HSPA9, DHX38, EIF3B, DHCR24, PEG10, UBE3C, FN1, CCT4, DNM1L, LONP1, POLR1C, UTP23, NCAPD3, DIRAS2, PUM3, CWF19L1,
SNAP25, H2AC19, ACTA1, PBXIP1, PEG3, LBR, SDAD1, EIF3C, SUB1, EMG1, PCBP1, TSLIG3B, NOP16, CNTN1, FLNA, PFKP, PEX13, PEX16, CAMK2G, RPL38, SOX15, VDAC2, PRNP, RPL10A, KHSRP,
GRB7, KHDRBS1, CDC5L, THUMPD1, PCNA, DDB1, RPL22, COX5B, EIF4E, PKP3, MRPL41, NDUFB10, STX1B, TUBB4B, RPS19, CPSF2, NDUFA9, RPS4X, MTHFD2, GNAI1, PLRG1, IPO5, SF3B2, THY1, FHOD1,
TUBB, EHHADH, POLR2E, LSM2, RPL6, GPM6A, MYL6, IGF2BP3, HNRNPM, RPS5, MRPS15, RPP30, TRMT112, MAGT1, MAP4K4, VAPB, HNRNPDL, TMEM214, CCDC124, ARRB1, RPS9, RPS13, WASF1, TUFM, EIF4H,
NEGR1, RPL23, DNAJC9, SLFN5, RNMT, EFTUD2, HARS1, RPS16, COX6B1, QARS, CIAO1, PEX10, PGM3, GNAI2, DDX18, DARS1, SYNE1, PRPF3, DAP3, RSL1D1, XRN2, GEMIN5, HNRNPA1, LSM7, SSR4,
AIMP2, DNAJA1, DIAPH1, USP39, DCTN1, TUBA1B, GPKOW, NOA1, CTCF, YWHAG, TUBB4A, PIP4K2A, HACD3, MRPS14, EIF3E, PUF60, SPATS2L, RAB10, FBN2, TCP1, SRRT, BYSL, SUPV3L1, IARS1, SLC6A1,
STXBP1, AGPS, TFB2M, COPG2, RPS26, ABT1, PSMD5, SRSF11, TOX4, SEPTIN7, HELLS, ATP5PD, TUBG1, SYNCRIP, EWSR1, TTC1, ZFP91, SSB, PRPF19, H2BC3, GTF3C4, TUBB6, MPHOSPH10, MRPL40, LYAR,
LRRK2, DHX9, ACSL5, RTCB, GNB1, NELFA, ATP5F1C, ALYREF, HNRNPA2B1, H1-10, SNRPE, LUC7L3, IQGAP1, ACTR1B, HSPB1, SYP, WASF2, EEF2, RTRAF, NDUFB4, SNRPD3, MMS19, NPTN, RPS24, EEF1E1,
NME2, NAT1, LDHAL6A, RPS3, DUS3L, NDUFB9, USP7, CSNK2B, EPRS1, PEX19, AP2A1, HNRNPL, HNRNPUL2, DNAJC13, RPS12, PTBP1, ATP2A2, TRMT2A, SLC1A3, MTNR1A, PRKCI, UTP14A, P4HB, PLK1, MRPS9,
RPL10, TUBA4A, NDUFS5, EIF4A1, MSH2, PRKDC, TRIM25, MRPS31, RCC1, KARS1, BCLAF1, GTF3C2, ZNF326, SNRNP70, CAVIN1, DDX21, PTCD3, SGPL1, DIS3, SRP14, PKM, TSLIG3A, PGRMC1, SNRPA, HEXIM1,
TJP1, SNRPD1, RAP1A, RPS14, DDX3X, RPL5, DDX55, NOP53, LARS1, ABCF1, NAP1L1, UBA52, DDX1, KIF2A, HP1BP3, LRRC59, DPY30, ZC3H4, RBM39, RBMX, UHRF1, STRAP, WDR5, POLR2C, PEX14,
HADHA, ABCE1, SYT2, NOC2L, GTPBP1, TRMT6, HNRNPH1, NTM, RPL19, NUP133, TRMT61A, CPSF1, NDUFA13, DDX27, MOGS, SNRPD2, NARS2, SART1, RPL27, DPM3, MRPS12, MAP4, NELFB, UBC, ATAD1,
PRKCD, ILF2, NDUFS3, TIA1, CYC1, KIF11, VDAC1, RPL12, SRSF3, GTF2E1, POP4, PTGS2, CDC42, AP3B1, POLD1, GRWD1, SND1, CIAO2B, DDRGK1, CALR, SRSF4, GPATCH4, COQ8A, GNB2, RPL24,
RPS7, EXOSC6, SNRPA1, PABPN1, RPL35, SAMHD1, ASPH, ALDH8A1, FARP1, AIFM1, TAF15, DNAH1, SCAF4, RPL8, H1-2, API5, OPCML, DDX56, HSD17B4, MYBBP1A, ACLY, PRPF31, SNRPB2, RPS18, HNF4A,
SLC25A4, ME2, SMARCC1, ALDOC, GNPAT, HTT, NARS1, HNRNPR, ATP5PO, TUBB2B, LRRC47, SRPRA, RPLP2, SRSF7, AKAP8, RPSA, COX6C, LDHA, NUCLEOLIN, SPTLC1, KCTD12, LSM3, PEX2, DRG1, TOP1,
DBR1, GTPBP10, EIF2S3, MARS1, GNB4, MRPS28, FMR1, NOLC1, CTNND1, UQCRH, RRP12, POLR3C, GNAI3, RBM26, POLR3D, IMP3, LUC7L, IQGAP3, FUS, SFXN1, HPSE, GNL2, PUS7, TCP11L1, FAR1,
AP2M1, DHX15, RPL13, RPS4Y1, ACTG1, MCM3, PLOD1, ATIC, RARS1, GNL3, CKAP4, RBM19, SF3B5, DPYSL2, CYFIP2, U2SURP, RPS6, MATR3, TARDBP, RPL11, EXOSC5, G3BP2, RPL15, ZDHHC17, TSN,
XRCC6, FBL, HNRNPU, NMT1, SMAP1, RPL18, NIPSNAP1, AP1G2, THRAP3, CCAR1, SRSF1, RPS17, EIF3D, GTF3C5, HNRNPD, USP10, PLP1, RPS10, TP53, DDX42, HMGB1, CPT1A, DDX50, BCAS2, VARS2,
SF3A1, LAMA5, IGF2BP1, CNOT1, MRPL15, HSPA1B, ARHGEF2, TOR1AIP1, HNRNPAB, SIRPA, PEX3, SLC25A6, H1-5, MARK2, RTCA, DDOST, CALML5, PRPF4, U2AF1, NAT10, SLC25A1, DDX28, ESF1, TSR1, NOC3L,
NOC4L, IMPDH2, ESYT2, TUBB8, MRPL18, MICU1, MRPS23, RPS25, CCT7, CA4, LSM1, PRP4K, RFC1, MTREX, IGHA1, TPP1, RPL14, RPL4, GNAO1, SLC25A3, POLR1G, SRSF9, EPB41L3, NOP9, IQGAP2,
H3-3A, AFG3L2, RPS2, COX5A, CCT2, DDX17, CSDE1, NOP56, LAS1L, DHX16, CCT6A, PYCR1, DDX54, TARS2, U2AF2, SSBP1, PPP1R10, SLC25A5, HNRNPH3, HEXIM2, SLC25A12, ZCCHC3, SMU1, ZC3HAV1, YBX1,
COPE, NCLN, DDX47, PHB1, GTF2I, POLRMT, TRAP1, UQCRC1, PEX1, RBM10, DYNC1H1, NDUFS1, RBM14, RBM3, HNRNPA3, SRSF5, HNRNPLL, CAPRIN1, DDX46, PECR, GTF3C1, GNAZ, RPL32, RBM15, RPL7A,
CDK2, EML4, TUBG2, RPS15, ACOT9, G3BP1, DDX6, LRPPRC, DYNC2H1, SRSF2, MYO1C, SNRNP200, CPSF6, RPS29, NDUFV1, RPS11, POP1, THOC1, TUBB2A, RPS15A, XRCC5, SRPRB, RPL17, SLC25A22, IK,
PYGB, RPL31, PRMT1, MICU2, RPS23, RPS3A, HSPA8, TFAM, KPNA2, YME1L1, ZNF787, RUVBL1, RPS27, EIF2S1, HSPA5, PES1, UQCRC2, RPS28, CCT8, PABPC1, IRS4, DAZAP1, LDHB, UTP3, DDX39B,
SLC3A2, FASTKD2, SMURF2, HNRNPC, TFPI, PRPF6, CLTC, MRPS26, EIF3L, GFAP, EIF3A, ABCD3, CSTF3, FXR1, HNRNPF, NONO, SFPQ, CCT5, MSH5, METTL1, NOMO2, PGD, EEF1G, SRP9, SF3A3,
RPLP0, ASCC3, NRF1, HMGB3, MYO1B, UBAP2L, PPP1CA, RPL23A, H4C6, MCM5, NXF1, RAC1, HARS2, DHRS4, C1QBP, HMGB2, APEX1, SLTM, TJP2, GUF1, IGF2BP2, BASP1, SF3B1, PLCD3, SLC25A11,
EIF3F, RBM42, ATP5F1A, NUP107, RPN1, NUP160, IGKC, LARP1, NTPCR, POLR3A, CHCHD1, MTDH, DNM2, EIF4B, MRM1, CCT3, HK1, RPP38, HKDC1, CKAP5, FIP1L1, LANCL1, SF3B3, EXOSC4, AKAP1,
SENP3, GTF2B, SRSF6, PSMD2, PNO1, STX1A, RPL26L1, PRPF8, FGFBP1, NME1, POP5, RO60, TUBA1A, LSM6, EIF4G1, POLR2B, LSM14A, POLR1A, NOP14, VPS4A, ATAD3A, ILF3, RPL21, PEX5, MYO1D,
VDAC3, RPL36, PSMD6, PSMC6, HSDL2, MARCKS, CCDC86, EIF5B, TUBB3, NOM1, EPB41L1, RACK1, SERBP1, DDX5, HNRNPA0, MRPS27, NAA38, YWHAE, RPL3, TUBA1C, RXRB, LARP4, CYFIP1, CLPB
